Organism: Mus musculus
Source: Rat Genome Database disease ontology annotations
Evidence codes: IAGP association of genotype and phenotype; ISO sequence orthology

Genes annotated directly (2):
- Notch3 (notch 3): ISO from CTD
- Pdgfrb (platelet derived growth factor receptor, beta polypeptide): IAGP from MouseDO; ISO from CTD; ISO from ClinVar PMID:12181311

Disease: infantile myofibromatosis
A connective tissue benign neoplasm that is characterized by the development of benign tumors in the skin, striated muscles, bones, and in exceptional cases, visceral organs.
Identifier: DOID:0080109
Synonyms: CGF; congenital generalized fibromatosis; juvenile myofibromatosis
Parent terms: is a connective tissue benign neoplasm; is a Myofibromatosis
Child terms with annotated genes: infantile myofibromatosis 1 (2); infantile myofibromatosis 2 (1)
